Set: ITGAM
Species: Homo sapiens
Database: Harmonizome dataset Pathway Commons Protein-Protein Interactions
Description: integrin, alpha M (complement component 3 receptor 3 subunit). This gene encodes the integrin alpha M chain. Integrins are heterodimeric integral membrane proteins composed of an alpha chain and a beta chain. This I-domain containing alpha integrin combines with the beta 2 chain (ITGB2) to form a leukocyte-specific integrin referred to as macrophage receptor 1 ('Mac-1'), or inactivated-C3b (iC3b) receptor 3 ('CR3'). The alpha M beta 2 integrin is important in the adherence of neutrophils and monocytes to stimulated endothelium, and also in the phagocytosis of complement coated particles. Multiple transcript variants encoding different isoforms have been found for this gene. [provided by RefSeq, Mar 2009] (NCBI Entrez Gene Database, 3684)
Link: http://www.ncbi.nlm.nih.gov/gene/3684
Set type: interacting protein
Association: protein-protein associations from low-throughput or high-throughput protein-protein interaction data
Measurement: association by data aggregation

Genes (31):
- AUP1 (AUP1 lipid droplet regulating VLDL assembly factor)
- BCAP31 (B cell receptor associated protein 31)
- C3 (complement C3)
- CD209 (CD209 molecule)
- CD63 (CD63 molecule)
- CFH (complement factor H)
- CLEC4M (C-type lectin domain family 4 member M)
- ELANE (elastase, neutrophil expressed)
- FGG (fibrinogen gamma chain)
- FYN (FYN proto-oncogene, Src family tyrosine kinase)
- GP1BA (glycoprotein Ib platelet subunit alpha)
- HP (haptoglobin)
- ICAM1 (intercellular adhesion molecule 1)
- ICAM2 (intercellular adhesion molecule 2)
- ICAM4 (intercellular adhesion molecule 4 (Landsteiner-Wiener blood group))
- IRAK1 (interleukin 1 receptor associated kinase 1)
- ITGB2 (integrin subunit beta 2)
- JAM3 (junctional adhesion molecule 3)
- MST1 (macrophage stimulating 1)
- MST1R (macrophage stimulating 1 receptor)
- NFKB1 (nuclear factor kappa B subunit 1)
- PLAUR (plasminogen activator, urokinase receptor)
- PLG (plasminogen)
- PRTN3 (proteinase 3)
- RAD21 (RAD21 cohesin complex component)
- RAP1A (RAP1A, member of RAS oncogene family)
- RAP1B (RAP1B, member of RAS oncogene family)
- RHOA (ras homolog family member A)
- RHOB (ras homolog family member B)
- RHOC (ras homolog family member C)
- THY1 (Thy-1 cell surface antigen)
